PMC3960207-oncotarget-05-0264-s002.xls-rank Down Foxp3 symb-Supplementary Table 2 Genes Significantly Differentially Expressed Between The SK-MEL-28-FOXP3 And SK-MEL-28-EV Clones
Homo sapiens, Enrichr library Rummagene signatures

Study: PMC3960207
Set type: gene sets mined from supplementary tables of open-access papers
Resource: https://rummagene.com/

Labelled down (164):
HLA-DRA, LZTFL1, MYL10, MROH2B, STK32B, MAGEA6, EFEMP1, FAM163A, MAGEA10, TENT5C, MAGEA9B, STOX2, NPR2, ADAM19, HOXD13, CDH3, ANKS1B, MT2A, TACC2, ANO4, SEMA5A, OLIG2, DAZ3, PHACTR3, DGKI,
PRKG2, TMSB15A, STRBP, CKMT1B, VSTM2B, MATN2, GLDC, ITLN2, EEF1A2, HTATIP2, EBPL, MFAP2, NNMT, IRS1, ADAP1, GABBR2, STEAP3, MAGEA4, CTSG, FBXL13, ARRDC4, RSPH3, MAP2, CASZ1, TWIST2,
FGF12, CES1P1, KRABD3, PLA1A, ITLN1, PIGZ, CELSR3, SERPINA3, MAGEA8, SH3GL2, SLC16A3, DLX5, ALKBH8, CES1, GAD1, ECHDC3, MAGEA3, SMO, TMEFF2, CDH18, H1-0, GBP1, MX1, DAZL, PKNOX2,
SEMA4D, COL15A1, PLPP2, NTM, DSE, EFHD1, PPARGC1B, ADGRL2, TLCD5, ICA1, PLAAT1, TMEM163, DAZ2, CYP2J2, LOXL3, B3GALNT1, KYNU, LRATD2, JPH1, SYK, MERTK, PYCARD, BST2, ISL1, TYRP1,
SORL1, CBX5, CERS4, STAT5A, PCDHB2, ANKRD33, PRKCB, DMRT2, MAL2, POP1, ASNS, ADGRG2, MAGEA9, NCAM1, MAGEA11, MAGEC2, ACTG2, SLC35F2, ESRRA, CA14, IGSF3, FIBP, MGMT, GBP3, CKMT1A,
UBASH3B, IGFBP7, FHL1, LPAR3, CKAP4, ST6GALNAC3, PLTP, ST6GALNAC4, PTPRR, PUS3, PRRX2, BID, CYBRD1, NTS, GAMT, DHRS3, MEGF10, PDZRN3, DAZ1, EML1, CTSD, GPC4, VAMP8, PSD3, GBP2,
SLC2A10, MT1X, CHSY3, TFPI2, DAZ4, RIMKLA, MRPL11, FCGBP, GDF15, NECTIN1, MX2, EYA2, NOP16, CD74
